neuronal action potential (GO:0019228)
Homo sapiens, miEAA, GO Annotations indirect mature

microRNAs (100):
- hsa-miR-1185-5p
- hsa-miR-1249-5p
- hsa-miR-1275
- hsa-miR-1305
- hsa-miR-1321
- hsa-miR-149-3p
- hsa-miR-151a-5p
- hsa-miR-151b
- hsa-miR-185-5p
- hsa-miR-190a-3p
- hsa-miR-190a-5p
- hsa-miR-190b-5p
- hsa-miR-192-5p
- hsa-miR-193b-3p
- hsa-miR-215-5p
- hsa-miR-216b-3p
- hsa-miR-218-5p
- hsa-miR-2467-3p
- hsa-miR-3074-3p
- hsa-miR-3127-3p
- hsa-miR-3127-5p
- hsa-miR-3201
- hsa-miR-335-3p
- hsa-miR-335-5p
- hsa-miR-34a-5p
- hsa-miR-3613-3p
- hsa-miR-363-5p
- hsa-miR-3679-5p
- hsa-miR-412-3p
- hsa-miR-421
- hsa-miR-4256
- hsa-miR-4271
- hsa-miR-4306
- hsa-miR-4307
- hsa-miR-4428
- hsa-miR-4446-5p
- hsa-miR-449b-3p
- hsa-miR-4506
- hsa-miR-4510
- hsa-miR-4525
- hsa-miR-4533
- hsa-miR-4644
- hsa-miR-4651
- hsa-miR-4665-5p
- hsa-miR-4693-3p
- hsa-miR-4723-5p
- hsa-miR-4725-3p
- hsa-miR-4728-5p
- hsa-miR-4739
- hsa-miR-4742-3p
- hsa-miR-4747-5p
- hsa-miR-4750-3p
- hsa-miR-4756-5p
- hsa-miR-4786-3p
- hsa-miR-4791
- hsa-miR-5000-5p
- hsa-miR-5010-5p
- hsa-miR-5011-5p
- hsa-miR-503-5p
- hsa-miR-505-3p
- hsa-miR-505-5p
- hsa-miR-5192
- hsa-miR-5196-5p
- hsa-miR-5680
- hsa-miR-5698
- hsa-miR-587
- hsa-miR-598-5p
- hsa-miR-603
- hsa-miR-608
- hsa-miR-6127
- hsa-miR-6129
- hsa-miR-6130
- hsa-miR-6133
- hsa-miR-615-3p
- hsa-miR-625-5p
- hsa-miR-630
- hsa-miR-6716-5p
- hsa-miR-6731-5p
- hsa-miR-6745
- hsa-miR-6756-3p
- hsa-miR-6760-5p
- hsa-miR-6780b-5p
- hsa-miR-6782-5p
- hsa-miR-6785-5p
- hsa-miR-6797-5p
- hsa-miR-6798-5p
- hsa-miR-6826-3p
- hsa-miR-6832-3p
- hsa-miR-6870-5p
- hsa-miR-6873-5p
- hsa-miR-6883-5p
- hsa-miR-6884-3p
- hsa-miR-7111-5p
- hsa-miR-7159-5p
- hsa-miR-8071
- hsa-miR-8085
- hsa-miR-8088
- hsa-miR-8485
- hsa-miR-877-3p
- hsa-miR-9500
